Organism: Mus musculus
Source: miEAA, NPInter mature

microRNAs (1):
- mmu-miR-29b-3p

microRNA set: Erbb4-IR
